Gene list: TG(24:0/20:4(8Z,11Z,14Z,17Z)/20:2n6)
Species: Homo sapiens
Database: Harmonizome dataset HMDB Metabolites of Enzymes
Link: http://www.hmdb.ca/metabolites/HMDB47616
Set type: metabolite
Association: protein-metabolite associations by manual literature curation
Measurement: association by literature curation

Genes (34):
- APOA1 (apolipoprotein A1)
- APOA4 (apolipoprotein A4)
- APOA5 (apolipoprotein A5)
- APOB (apolipoprotein B)
- APOC3 (apolipoprotein C3)
- APOE (apolipoprotein E)
- CD36 (CD36 molecule (CD36 blood group))
- CEL (carboxyl ester lipase)
- CES1 (carboxylesterase 1)
- CETP (cholesteryl ester transfer protein)
- CPT1A (carnitine palmitoyltransferase 1A)
- CPT1B (carnitine palmitoyltransferase 1B)
- CPT2 (carnitine palmitoyltransferase 2)
- DGAT1 (diacylglycerol O-acyltransferase 1)
- DGAT2 (diacylglycerol O-acyltransferase 2)
- LIPA (lipase A, lysosomal acid type)
- LIPC (lipase C, hepatic type)
- LIPE (lipase E, hormone sensitive type)
- LIPF (lipase F, gastric type)
- LIPG (lipase G, endothelial type)
- LPL (lipoprotein lipase)
- MGLL (monoglyceride lipase)
- MOGAT1 (monoacylglycerol O-acyltransferase 1)
- MOGAT2 (monoacylglycerol O-acyltransferase 2)
- MOGAT3 (monoacylglycerol O-acyltransferase 3)
- MTTP (microsomal triglyceride transfer protein)
- P4HB (prolyl 4-hydroxylase subunit beta)
- PLB1 (phospholipase B1)
- PNLIP (pancreatic lipase)
- PNLIPRP1 (pancreatic lipase related protein 1)
- PNLIPRP2 (pancreatic lipase related protein 2 (gene/pseudogene))
- PNPLA3 (patatin like domain 3, 1-acylglycerol-3-phosphate O-acyltransferase)
- PNPLA4 (patatin like domain 4, phospholipase and triacylglycerol lipase)
- SLC27A1 (solute carrier family 27 member 1)
